increased carotid artery tortuosity
Mus musculus, Mouse Genome Informatics, Mammalian Phenotype annotations of single-gene genotypes

increase in the degree of twisting of the common carotid artery and/or any of its arterial branches

Identifier: MP:0031134
Synonyms: tortuous carotid artery
Parent terms: is a abnormal carotid artery morphology; is a increased artery tortuosity

Genes whose perturbation gives this phenotype (1):
- Efemp2 (epidermal growth factor-containing fibulin-like extracellular matrix protein 2): Efemp2<tm1.1Chu>/Efemp2<tm1.1Chu> PMID:26178373
